Gene list: Mouse Motor Cortex-cross-species cluster-Lamp5+ GABAergic Neuron 4
Species: Mus musculus
Database: Enrichr library Azimuth 2023
Set type: marker genes of a cell type
Resource: https://azimuth.hubmapconsortium.org/

Genes (9):
Frem1 Asph Luzp2 Ralyl Lamp5 Pnoc Dpy19l1 Tnfaip8l3 Pax6
